Set: PMC7924267-media-8.xlsx-CTA Syto13 Alveolar down-Unnamed 0
Species: Homo sapiens
Database: Enrichr library Rummagene signatures
Study: PMC7924267
Set type: gene sets mined from supplementary tables of open-access papers
Resource: https://rummagene.com/

Labelled down (154):
SELP, TSPAN7, JAM3, TPR, CXCL1, NR4A1, BMP2, RRAD, MME, STAG2, STAT5B, ZC3H12A, MAML2, SOS2, KDM5C, BCL2A1, FCN1, BNIP3L, RPL23, ZEB1, FGFR4, IL7R, ABL1, TNFRSF10A, PTGS2,
DLL4, LRP6, IL6R, BCOR, DOCK9, NFKB2, FBP1, DUSP5, HK2, PLAUR, DUSP1, CCL23, AXL, ANGPT1, PLCB1, SERINC1, CPA3, ERG, NOS3, NFKBIZ, CCL8, RPS6, TNFSF9, REL, LIF,
CXCL3, AKT3, ID2, MAPK8, DST, MAP3K8, SPRY1, NFKB1, ACVR2A, NR4A3, FLNB, ATF3, DIPK2B, HDC, IER3, CMTM6, HMGB1, SELE, STC1, PPL, MXI1, JAML, ARMH3, IL1A, FGF2,
TNFRSF10B, TANK, PBX1, APH1B, CXCR1, CREBBP, SCGB1A1, PIM1, CCND2, TGFBR2, HSPA1A, LEPR, SNAI1, CX3CL1, UBC, FCN2, TNFRSF10D, CCL13, CLEC14A, TNFRSF10C, SPRED1, CFD, PIK3R1, NCF4, MMRN2,
GADD45A, CDK2, BAMBI, CCL15, PPP3CA, GADD45G, ROBO4, ANGPT2, TFRC, IRF1, CREB5, NKD1, ELMO1, FGFR1, CCL11, CXCL2, IGF1R, SERINC3, NOTCH2, C4BPA, MECOM, SPRY4, MDM4, RBL2, RHOA,
PTGER4, ICAM4, ITGA9, RAC1, FLNA, KIT, KDR, VCAM1, RPS6KB1, VEGFD, MCAM, FOS, FZD1, KRAS, PPP2CB, SOCS2, ITGA8, CD83, FGF10, ETS2, BCL6B, PVR, ITGA1, RHOB, PMAIP1,
SELENOK, KMT2C, RRAS2, PPP3R1
